# ABprapppapp

Organism: Caenorhabditis elegans
Source: Alliance of Genome Resources curated wild-type expression

embryonic cell

Genes expressed here (5):
- egl-18 (Putative transcription factor egl-18): (Nematoda Life Stage, in situ reporter) PMID:11532911
- elt-6 (Transcription factor elt-6): (Nematoda Life Stage, in situ reporter) PMID:11532911
- hlh-14 (Helix-loop-helix protein 14): (Nematoda Life Stage, in situ reporter) PMID:14627726
- hlh-3 (Helix-loop-helix protein 3): (80 min post first-cleavage Ce, expression assay) PMID:29553368
- ten-1 (EGF-like domain-containing protein;Teneurin-1;Tox-GHH domain-containing protein): (Nematoda Life Stage, in situ reporter) PMID:15936327

Identifier: WBbt:0006743
Parent terms: is a embryonic cell
